Organism: Homo sapiens
Source: Enrichr library Orphanet Augmented 2021
Set type: genes associated with a disease
Resource: http://www.orphadata.org/

Genes (101):
- ACSL1 (acyl-CoA synthetase long chain family member 1)
- ADGRE3 (adhesion G protein-coupled receptor E3)
- ADGRG3 (adhesion G protein-coupled receptor G3)
- AHSP (alpha hemoglobin stabilizing protein)
- ALAS2 (5'-aminolevulinate synthase 2)
- APOA2 (apolipoprotein A2)
- AQP9 (aquaporin 9)
- ARG1 (arginase 1)
- ASGR2 (asialoglycoprotein receptor 2)
- C11orf21 (chromosome 11 open reading frame 21)
- C1orf162 (chromosome 1 open reading frame 162)
- C3orf86P (chromosome 3 open reading frame 86, pseudogene)
- C4BPA (complement component 4 binding protein alpha)
- CCR2 (C-C motif chemokine receptor 2)
- CD244 (CD244 molecule)
- CEACAM3 (CEA cell adhesion molecule 3)
- CEACAM4 (CEA cell adhesion molecule 4)
- CFP (complement factor properdin)
- CIDEB (cell death inducing DFFA like effector b)
- CLC (Charcot-Leyden crystal galectin)
- CLEC12A (C-type lectin domain family 12 member A)
- CLEC12B (C-type lectin domain family 12 member B)
- CLEC1B (C-type lectin domain family 1 member B)
- CLEC4D (C-type lectin domain family 4 member D)
- CLEC7A (C-type lectin domain containing 7A)
- CR1 (complement C3b/C4b receptor 1 (Knops blood group))
- CSF3R (colony stimulating factor 3 receptor)
- CXCR1 (C-X-C motif chemokine receptor 1)
- CXCR2 (C-X-C motif chemokine receptor 2)
- CXCR2P1 (C-X-C motif chemokine receptor 2 pseudogene 1)
- CYP4F3 (cytochrome P450 family 4 subfamily F member 3)
- DEFA1 (defensin alpha 1)
- DEFA1B (defensin alpha 1B)
- DEFA3 (defensin alpha 3)
- DEFA4 (defensin alpha 4)
- DGAT2 (diacylglycerol O-acyltransferase 2)
- DPEP2 (dipeptidase 2)
- EPB42 (erythrocyte membrane protein band 4.2)
- F5 (coagulation factor V)
- F9 (coagulation factor IX)
- FCER1A (Fc epsilon receptor Ia)
- FCGR3A (Fc gamma receptor IIIa)
- FCGR3B (Fc gamma receptor IIIb)
- FCN1 (ficolin 1)
- FGL2 (fibrinogen like 2)
- FPR1 (formyl peptide receptor 1)
- FPR2 (formyl peptide receptor 2)
- GAPT (GRB2 binding adaptor protein, transmembrane)
- GLT1D1 (glycosyltransferase 1 domain containing 1)
- HAL (histidine ammonia-lyase)
- HBB (hemoglobin subunit beta)
- HK3 (hexokinase 3)
- HP (haptoglobin)
- IFIT1B (interferon induced protein with tetratricopeptide repeats 1B)
- IL18RAP (interleukin 18 receptor accessory protein)
- IL1R2 (interleukin 1 receptor type 2)
- ITIH1 (inter-alpha-trypsin inhibitor heavy chain 1)
- ITIH4 (inter-alpha-trypsin inhibitor heavy chain 4)
- JAML (junction adhesion molecule like)
- KLRB1 (killer cell lectin like receptor B1)
- KRT1 (keratin 1)
- KRT17P8 (keratin 17 pseudogene 8)
- LILRA1 (leukocyte immunoglobulin like receptor A1)
- LILRA2 (leukocyte immunoglobulin like receptor A2)
- LILRA5 (leukocyte immunoglobulin like receptor A5)
- LILRB2 (leukocyte immunoglobulin like receptor B2)
- LIPC (lipase C, hepatic type)
- LIPN (lipase family member N)
- LRG1 (leucine rich alpha-2-glycoprotein 1)
- LRRC25 (leucine rich repeat containing 25)
- LST1 (leukocyte specific transcript 1)
- LYZ (lysozyme)
- MASP2 (MBL associated serine protease 2)
- MNDA (myeloid cell nuclear differentiation antigen)
- MPEG1 (macrophage expressed 1)
- MS4A6A (membrane spanning 4-domains A6A)
- MYO1F (myosin IF)
- NFAM1 (NFAT activating protein with ITAM motif 1)
- ORM1 (orosomucoid 1)
- ORM2 (orosomucoid 2)
- P2RY13 (purinergic receptor P2Y13)
- PADI4 (peptidyl arginine deiminase 4)
- PLG (plasminogen)
- PTPRC (protein tyrosine phosphatase receptor type C)
- RGS18 (regulator of G protein signaling 18)
- RNF149 (ring finger protein 149)
- S100A12 (S100 calcium binding protein A12)
- S100A8 (S100 calcium binding protein A8)
- S100A9 (S100 calcium binding protein A9)
- SELP (selectin P)
- SIGLEC9 (sialic acid binding Ig like lectin 9)
- SLC10A1 (solute carrier family 10 member 1)
- TLR8 (toll like receptor 8)
- TRIM10 (tripartite motif containing 10)
- TUT7 (terminal uridylyl transferase 7)
- UGT2B11 (UDP glucuronosyltransferase family 2 member B11)
- UPB1 (beta-ureidopropionase 1)
- USP15 (ubiquitin specific peptidase 15)
- VNN1 (vanin 1)
- VNN2 (vanin 2)
- VNN3P (vanin 3, pseudogene)

Set: Argininemia ORPHA:90
